Organism: Homo sapiens
Source: miEAA, miRTarBase mature

microRNAs (8):
hsa-miR-145-5p, hsa-miR-150-5p, hsa-miR-323a-3p, hsa-miR-562, hsa-miR-5697, hsa-miR-6719-3p, hsa-miR-6778-3p, hsa-miR-6814-5p

microRNA set: CAMK1D
